maintenance of protein localization in endoplasmic reticulum
Homo sapiens, Gene Ontology annotations

Any process in which a protein is maintained in the endoplasmic reticulum and prevented from moving elsewhere. These include sequestration within the endoplasmic reticulum, protein stabilization to prevent transport elsewhere and the active retrieval of proteins that escape the endoplasmic reticulum.

Identifier: GO:0035437
Synonyms: maintenance of protein localisation in endoplasmic reticulum; maintenance of protein localization in ER; maintenance of protein location in endoplasmic reticulum; maintenance of protein location in ER; protein-endoplasmic reticulum retention; protein-ER retention
Parent terms: is a maintenance of protein localization in organelle; part of protein localization to endoplasmic reticulum
Child terms with annotated genes: protein retention in ER lumen (8); SREBP-SCAP complex retention in endoplasmic reticulum (2)
Aspect: biological process
Evidence codes: IEA electronic annotation; IMP mutant phenotype; ISS sequence or structural similarity

Genes annotated directly (4):
- KDELR2 (KDEL endoplasmic reticulum protein retention receptor 2): involved in, IMP PMID:33053334
- FREY1 (Frey regulator of sperm-oocyte fusion 1): involved in, ISS; IEA
- HSPA5 (heat shock protein family A (Hsp70) member 5): involved in, IMP PMID:23990668
- RER1 (retention in endoplasmic reticulum sorting receptor 1): involved in, IMP PMID:17668005

Further genes annotated to more specific terms (8):
ERLEC1 GPAA1 INSIG1 INSIG2 KDELR1 KDELR3 OS9 PDIA2
